# CRANIAL NERVE DISEASE

Organism: Homo sapiens
Source: Enrichr library Jensen DISEASES Experimental 2025
Set type: genes associated with a disease
Resource: http://diseases.jensenlab.org/

Genes (17):
- ANKRD30A (ankyrin repeat domain 30A)
- ATF6B (activating transcription factor 6 beta)
- C4A (complement C4A (Chido/Rodgers blood group))
- C4B (complement C4B (Chido/Rodgers blood group))
- CYP21A2 (cytochrome P450 family 21 subfamily A member 2)
- DXO (decapping exoribonuclease)
- FKBPL (FKBP prolyl isomerase like)
- HLA-DQA1 (major histocompatibility complex, class II, DQ alpha 1)
- HLA-DRB1 (major histocompatibility complex, class II, DR beta 1)
- HLA-DRB5 (major histocompatibility complex, class II, DR beta 5)
- LMX1A (LIM homeobox transcription factor 1 alpha)
- MED30 (mediator complex subunit 30)
- PPT2 (palmitoyl-protein thioesterase 2)
- PRRT1 (proline rich transmembrane protein 1)
- SLC30A8 (solute carrier family 30 member 8)
- TNXB (tenascin XB)
- WHR1 (winged helix repair factor 1)
